# ZNF716 (zinc finger protein 716)

Organism: Homo sapiens
Source: ChEA3 tissue library, hematopoietic
Content: genes co-expressed with the factor in samples of this tissue

Co-expressed genes (300):
TSPAN10, DAPK2, TSLIG3C, SSTR2, MPLKIP, SLC16A10, CFAP221, PDE4C, ADAMTS4, MDS2, SHISA9, PLPP2, CYP27C1, KCNJ5, RHBG, BCAS4, SH2D3A, CHST6, RP11-111M22.2, FBLIM1, MGP, MOGAT3, GGT6, GREB1, ZNF99,
GSDMA, SLC35E3, KIR3DX1, IYD, CNKSR3, DRAXIN, CA5A, ZNF554, HAMP, MYO15A, ZNF382, DACT3, GPR157, RP11-286N22.8, C4orf36, SBSPON, GLB1L3, ZNF843, ADAM29, TMEM192, RIMS2, TCF23, P2RX5-TAX1BP3, MOBP, RGS12,
TACC2, SOX13, ZBTB8B, SYNPO2L, HES2, ZNF793, NPFFR1, RP11-74M13.4, DSG3, TRMT9B, SCIN, LINC02898, PKD1L2, MGAT4C, USHBP1, MRPS17P1, SCN3B, ZNF713, HAP1, C2orf92, C5AR2, TYRO3, CYP4F8, FBXO48, DOCK8-AS1,
PRR19, RFTN2, FAM221A, GJC1, ARHGEF4, ZBTB8A, CCR4, DNAL1, OPA3, PRKN, FBXO27, FRRS1L, LRRC36, WTIP, RP11-382D8.5, AC005086.3, RBM22P2, TLCD2, SLC28A2, NXN, RP11-333E13.4, CPT1C, CTRC, CA6, TERB1,
EFCAB5, ADGRF1, WNT9B, DNAH7, DISP2, CA14, MAPK13, PCDHB1, EMP2, SLC29A4, ABCC9, PLA2G4C, AC073065.3, FFAR4, SLITRK2, HMGB1P39, GAPDHP72, SCRG1, GTF2IRD2, HCAR1, RERG, C3orf70, ZNF556, FITM2, SLC24A2,
ZNF519, LRRC74B, TMEM266, CFAP74, ACOT11, MAST1, SYTL2, PLEKHD1, VSTM4, EML1, PDLIM3, GPR85, NMNAT1, CFAP54, NR1I3, CATSPERG, TMEM130, TNFRSF9, TRIM73, ONECUT3, GTF2IRD1, SAMD5, ALG14, RP11-153I24.5, SLC1A6,
SPIRE2, SULT2A1, STMND1, ARPIN, AGMAT, PCDHA10, DENND2A, SLC7A14, PRR27, SLC52A1, MYH7B, PRSS27, SPATA6L, RILPL1, OPRD1, MAS1, RPLP0P2, MARVELD3, ATP6V0D2, SAG, PROSER3, GEMIN6, IGHVII-30-43, TFAP4, GRIK2,
CAMK2B, DENND2C, SLC14A2, DMWD, EFCAB12, PTGR2, ZNF969P, TIPE3, CACNA1A, INO80C, RNF157, ETFBKMT, RP1-34L19.1, ST8SIA1, ATCAY, ZNF774, PIGR, CCDC198, GHR, HUNK, KB-1980E6.2, RGS9, RP11-38O23.4, CHST5, LINC03042,
ZNF483, TMC7, PCDHA5, PGBD5, HSD11B1L, CIART, GPR83, LHFPL5, DDX25, FGFR2, ADAMTSL3, STRA6, BMPR1A, PTPN3, CYP3A5, RP11-58E21.1, PDE7B, OLA1P3, PDP2, CFAP92, CCDC27, PTGIR, ITIH5, ATP10B, RP11-484L7.1,
SPACA9, BEND2, AC156455.2, CEACAM19, RNF207, CREG2, SLC25A45, DMC1, ZSWIM1, ZNF283, MRLN, RP11-15G8.1, CACNG8, SVOP, FAM227A, RP11-473P24.2, NAP1L6P, L2HGDH, KIAA2012, PLCD3, CYP3A43, ALDH1L1, ZNF385C, RP11-492D6.3, PCDHA4,
CLCN2, AC016712.1, ZNF383, RP11-1348G14.1, OTUD7B, LRTM1, PRR23C, RP11-44F14.1, AL049794.1, TMEM52B, GALR1, CFAP251, ZFP14, SIGLEC11, SLC25A16, RP11-455G16.1, CNDP1, KCTD19, AC092933.4, PLXDC1, HSD17B2, SLC25A42, KSR2, FLT3LG, SLC19A4P,
LGI1, KCNH6, ADCY2, NUGGC, BNIP3P28, HERC2P8, CYP2B6, CYP4F11, TRHDE, WFDC1, WDR17, MPST, FN3K, YWHAQP5, AC002429.5, LRTOMT, COLEC12, ZIM3, PCDHGA8, RBFOX3, ZNF419, HINFP, NR1H4, ASB18, HERC2P5
